fungal-type cell wall organization or biogenesis
Nakaseomyces glabratus CBS 138, Gene Ontology annotations

A process that results in the biosynthesis of constituent macromolecules, assembly, arrangement of constituent parts, or disassembly of a fungal-type cell wall.

Identifier: GO:0071852
Synonyms: fungal-type cell wall organisation or biogenesis
Parent terms: is a cell wall organization or biogenesis
Child terms with annotated genes: fungal-type cell wall biogenesis (14); fungal-type cell wall organization (21); fungal-type cell wall polysaccharide metabolic process (8)
Aspect: biological process
Evidence codes: IEA electronic annotation; IMP mutant phenotype

Genes annotated directly (3):
- CNA1: acts upstream of or within, IEA
- KEX2 (kexin KEX2): acts upstream of or within, IMP PMID:11580846
- SUN4 (putative glucosidase SUN4): acts upstream of or within, IEA

Further genes annotated to more specific terms (29):
ADA2, CAGL0B02321g, CAGL0H10120g, CAGL0I00484g, CAGL0I04312g, CAGL0I06644g, CAGL0K03003g, CAGL0M04565g, CAGL0M09361g, CHS3, CHS3B, CNB1, ECM33, FKS1, GAS1, GAS2, GAS5, GPI14, KNH1, KRE1, KRE5, KRE9, MNN10, OCH1, PBN1,
ROM2, SKT5, STE20, YPS1
